Organism: Mus musculus
Source: TFLink, small- and large-scale evidence

Targets (2):
- Cdh5 (cadherin 5)
- Myc (Myc proto-oncogene, bHLH transcription factor)

Transcription factor: Syt1 (synaptotagmin I)
